# TG(18:2(9Z,12Z)/20:3(5Z,8Z,11Z)/20:4(8Z,11Z,14Z,17Z))

Organism: Homo sapiens
Source: Harmonizome dataset HMDB Metabolites of Enzymes
Set type: metabolite
Association: protein-metabolite associations by manual literature curation
Measurement: association by literature curation

Genes (34):
- APOA1 (apolipoprotein A1)
- APOA4 (apolipoprotein A4)
- APOA5 (apolipoprotein A5)
- APOB (apolipoprotein B)
- APOC3 (apolipoprotein C3)
- APOE (apolipoprotein E)
- CD36 (CD36 molecule (CD36 blood group))
- CEL (carboxyl ester lipase)
- CES1 (carboxylesterase 1)
- CETP (cholesteryl ester transfer protein)
- CPT1A (carnitine palmitoyltransferase 1A)
- CPT1B (carnitine palmitoyltransferase 1B)
- CPT2 (carnitine palmitoyltransferase 2)
- DGAT1 (diacylglycerol O-acyltransferase 1)
- DGAT2 (diacylglycerol O-acyltransferase 2)
- LIPA (lipase A, lysosomal acid type)
- LIPC (lipase C, hepatic type)
- LIPE (lipase E, hormone sensitive type)
- LIPF (lipase F, gastric type)
- LIPG (lipase G, endothelial type)
- LPL (lipoprotein lipase)
- MGLL (monoglyceride lipase)
- MOGAT1 (monoacylglycerol O-acyltransferase 1)
- MOGAT2 (monoacylglycerol O-acyltransferase 2)
- MOGAT3 (monoacylglycerol O-acyltransferase 3)
- MTTP (microsomal triglyceride transfer protein)
- P4HB (prolyl 4-hydroxylase subunit beta)
- PLB1 (phospholipase B1)
- PNLIP (pancreatic lipase)
- PNLIPRP1 (pancreatic lipase related protein 1)
- PNLIPRP2 (pancreatic lipase related protein 2 (gene/pseudogene))
- PNPLA3 (patatin like domain 3, 1-acylglycerol-3-phosphate O-acyltransferase)
- PNPLA4 (patatin like domain 4, phospholipase and triacylglycerol lipase)
- SLC27A1 (solute carrier family 27 member 1)

Link: http://www.hmdb.ca/metabolites/HMDB52586
